Organism: Rattus norvegicus
Source: Alliance of Genome Resources disease annotations
Evidence codes: IAGP association of genotype and phenotype; IEA electronic annotation; IEP expression pattern

Associated genes (20):
- Tnf (tumor necrosis factor): implicated via orthology, IEA based on TNF (Hsa)
- RT1-A2 (RT1 class Ia, locus A2): implicated via orthology, IEA based on HLA-B (Hsa)
- RT1-CE11 (RT1 class I, locus CE11): implicated via orthology, IEA based on HLA-B (Hsa)
- Trpv3 (transient receptor potential cation channel, subfamily V, member 3): implicated, IAGP PMID:16858425
- RT1-CE14 (RT1 class I, locus CE14): implicated via orthology, IEA based on HLA-B (Hsa)
- RT1-S3 (RT1 class Ib, locus S3): implicated via orthology, IEA based on HLA-B (Hsa)
- RT1-CE1 (RT1 class I, locus1): implicated via orthology, IEA based on HLA-B (Hsa)
- RT1-M2 (RT1 class Ib, locus M2): implicated via orthology, IEA based on HLA-B (Hsa)
- RT1-CE16 (RT1 class I, locus CE16): implicated via orthology, IEA based on HLA-B (Hsa)
- Znf750 (zinc finger protein 750): implicated via orthology, IEA based on ZNF750 (Hsa)
- RT1-A1 (RT1 class Ia, locus A1): implicated via orthology, IEA based on HLA-B (Hsa)
- Adrb2 (adrenoceptor beta 2): implicated via orthology, IEA based on ADRB2 (Hsa)
- Hcn2 (hyperpolarization activated cyclic nucleotide gated potassium and sodium channel 2): marker, IEP PMID:23236374
- H2-m10.6l (histocompatibility 2, M region locus 10.6 like): implicated via orthology, IEA based on HLA-B (Hsa)
- Fgf2 (fibroblast growth factor 2): implicated via orthology, IEA based on FGF2 (Hsa)
- Il13 (interleukin 13): implicated via orthology, IEA based on IL13 (Hsa)
- Col1a1 (collagen type I alpha 1 chain): marker via orthology, IEA based on COL1A1 (Hsa)
- RT1-CE2 (RT1 class I, locus CE2): implicated via orthology, IEA based on HLA-B (Hsa)
- RT1-M10-ps4 (RT1 class I, locus M10, pseudogene 4): implicated via orthology, IEA based on HLA-B (Hsa)
- Ikbkb (inhibitor of nuclear factor kappa B kinase subunit beta): implicated via orthology, IEA based on IKBKB (Hsa)

Further genes annotated to more specific terms (193):
Ifng Il21r Gstp1 Fermt1 Spink5 Tslp Lama3 Cx3cr1 Anxa1 Icam1 Ngf Havcr2 Il13ra1 Ear1 Gtf2h5 Lamc2 Col6a5 Ercc3 Cd46l1 Mmp3 Ms4a2 RT1-Ba Il5 Ercc4 Tlr2
Ctse Cstdc4 Il13ra2 Ifngr1 Hr Flg Il4r Nfkbiz Mmp1 Havcr1l1 Il18bp Xpc Il1rn Eln Lta Phf11 Ccr3 Krt14 Ccr1l1 Itga3 Relb Mbl2 Ccr1 Hnmt Atp2c1
Tlr8 Il25 Wasl C3 Ccr5 Plec Gstt1 Casp1 Ctla4 Stfa2l1 LOC120103497 Krt5 Nat3 F2 Ercc6 Tnfaip6 Nat1 Atp2b1 Rnase3 Exph5 Il4 Ddb1 Apoe Ntrk1 Dst
Slc39a4 Mir21 Cast Tgm5 Tap2 Tgfb1 Dsp Mmp2 Atp2b4 Plau Nfkbia Klk7 Col17a1 Lamb3 Col7a1 Atp2b2 Stfa3l1 Casp8 Timd2 Ccl26 Kdr Cd8a Il13ra1-ps1 Tmem79 Cd40
Terf2 Xpa LOC120095659 Npsr1 RT1-Db1 Gstm2 Vdr Apoc1 Il17a Ercc1 Ercc8 Cx3cl1 Atp2b3 Tlr7 Cd36 Polh Csta3 Ddb2 Cd151 Ercc4l1 Il2 Nr1i2 LOC100361866 Ccl27 Igfbp3
Flt1 Egfr Fermt2 Ercc2 Serpinb8 RT1-B Stfa2l3 Il18 Flg2 Nat2 Klhl24 Brd2 Phf11a Mmp1b Vegfa Cldn23 Shoc2 Adam17 Dsg3 Cd46 Cfb Stat6 Ccr2 Cat Timd4
Sharpin Csta Xrcc1 Ngfr Cd40lg Il17f Atp2c2 Stfa3 Odc1 Cldn1 Clu Nod1 Stfa2l2 Havcr1 Itgb4 Cd80 Mmp9 RT1-Bb Tlr4 Fermt3 Phf11b Gstm1 Uvssa Mir155 Pcdh1
Fcgr2a Ercc5 Fcgr2al1 Traf3ip2 Ccl20 Cdsn Havcr1l2 Cma1 Pstpip1 Grip1 Ear1l1 Stat4 Dock8 Rnase17 Bdnf Itga6 Selp RT1-Db2

Disease: dermatitis
A skin disease characterized by itchy, erythematous, vesicular, weeping and crusting patches of skin.
Identifier: DOID:2723
Synonyms: dermatitides; inflammatory skin disease; skin inflammation
Parent terms: is a skin disease; is a Inflammation
Child terms with annotated genes: acrodermatitis (2); contact dermatitis (113); photosensitivity disease (24); pyoderma (3); pustulosis of palm and sole (2); bullous skin disease (70); seborrheic dermatitis (2); Drug Eruptions (22); Exfoliative Dermatitis (14); Neonatal Inflammatory Skin and Bowel Disease (2)
